GO term: cellular response to diamide
Species: Homo sapiens
Database: Gene Ontology annotations
Description: Any process that results in a change in state or activity of a cell (in terms of movement, secretion, enzyme production, gene expression, etc.) as a result of a diamide (N,N,N',N'-tetramethyldiazene-1,2-dicarboxamide) stimulus.
Identifier: GO:0072738
Synonyms: cellular response to N,N,N',N'-tetramethyldiazene-1,2-dicarboxamide
Parent terms: is a response to diamide; is a cellular response to nitrogen compound
Aspect: biological process
Evidence codes: IDA direct assay

Genes annotated directly (2):
- HSF1 (heat shock transcription factor 1): involved in, IDA PMID:15016915
- DAXX (death domain associated protein): involved in, IDA PMID:15016915
